# cell wall biogenesis

Organism: Candida dubliniensis CD36
Source: Gene Ontology annotations
Aspect: biological process
Evidence codes: IEA electronic annotation

A cellular process that results in the biosynthesis of constituent macromolecules, assembly, and arrangement of constituent parts of a cell wall. Includes biosynthesis of constituent macromolecules, such as proteins and polysaccharides, and those macromolecular modifications that are involved in synthesis or assembly of the cellular component. A cell wall is the rigid or semi-rigid envelope lying outside the cell membrane of plant, fungal and most prokaryotic cells, maintaining their shape and protecting them from osmotic lysis.

Genes annotated directly (3):
- KRE9 (Kre9p): acts upstream of or within, IEA
- SMI1 (Smi1p): acts upstream of or within, IEA
- SMI1B (Smi1bp): acts upstream of or within, IEA

Further genes annotated to more specific terms (10):
CD36_13040, GSC1, OCH1, PGA4, PHR2, PKC1, PMT1, PMT4, ROM2, XOG1

Identifier: GO:0042546
Parent terms: is a cellular component biogenesis; is a cell wall organization or biogenesis
Child terms with annotated genes: fungal-type cell wall biogenesis (8); cell wall macromolecule biosynthetic process (6); spore wall biogenesis (1)
